Organism: Homo sapiens
Source: Alliance of Genome Resources disease annotations
Evidence codes: IAGP association of genotype and phenotype

Associated genes (1):
- DVL3 (dishevelled segment polarity protein 3): implicated, IAGP

Disease: autosomal dominant Robinow syndrome 3
A Robinow syndrome characterized by autosomal dominant inheritance of mesomelia, genital hypoplasia, and distinctive facial features comprising frontal bossing, prominent eyes, and a depressed nasal bridge that has material basis in heterozygous mutation in the DVL3 gene on chromosome 3q27.
Identifier: DOID:0060767
Synonyms: DRS3; DVL3-RELATED CONDITION
Parent terms: is a autosomal dominant disease; is a Robinow syndrome
